Intestinal Obstruction
Homo sapiens, Harmonizome dataset HuGE Navigator Gene-Phenotype Associations

Set type: phenotype
Association: gene-phenotype associations by automated GWAS curation
Measurement: genetic association by text-mining

Genes (15):
- ATG16L1 (autophagy related 16 like 1)
- CARINH (colitis associated IRF1 antisense regulator of intestinal homeostasis)
- CFTR (CF transmembrane conductance regulator)
- CX3CR1 (C-X3-C motif chemokine receptor 1)
- IL23R (interleukin 23 receptor)
- IRGM (immunity related GTPase M)
- JAK2 (Janus kinase 2)
- LACC1 (laccase domain multifunctional purine nucleosidase 1)
- MSRA (methionine sulfoxide reductase A)
- NOD2 (nucleotide binding oligomerization domain containing 2)
- PRDM1 (PR/SET domain 1)
- SLC26A9 (solute carrier family 26 member 9)
- SLC6A14 (solute carrier family 6 member 14)
- SLC9A3 (solute carrier family 9 member A3)
- TNFSF15 (TNF superfamily member 15)
